Organism: Gallus gallus
Source: miRDB v6.0
Method: targets predicted by MirTarget, scored from 50 to 100; a score above 80 is most likely real

Predicted targets, score 80 to 90 (46):
AEBP2, AOX1, ATP6V1C2, CHD1, CHRAC1, CLIC6, COL3A1, DAPK1, DCTN5, ELAVL2, FBXO30, FOXP1, GJB6, HAPLN1, IFNAR1, LOC101748328, LOC416622, MFNG, MHCY2B1, MHCY2B2, MSL3, MYH10, NCOA4, PDGFRA, PUM1,
RASD2, RASGEF1B, RND3, RNF11, RRBP1, SALL1, SIX5, SLC13A3, SPAM1, SYNRG, TBC1D20, TBC1D23, TBX19, TMEM161B, TRADD, TRAPPC6A, TRAPPC9, TUBB2A, VCL, ZFYVE26, ZSWIM6

Predicted targets, score 90 to 100 (17):
TBC1D12, ST14, CCDC39, CLDN16, DUSP28, SLC7A7, GAB1, SNX16, HNRNPK, DLGAP5, GAB3, CRCBL, CBP5C1, DIP2B, PSAT1, RPS6KA5, NUDCD2

Transcript models since retired from RefSeq, score 80 or more (36):
XM_001234363 XM_004935581 XM_004940823 XM_004941364 XM_004947982 XM_004948478 XM_015276316 XM_015276317 XM_015276516 XM_015276517 XM_015276519 XM_015276724 XM_015276949 XM_015277934 XM_015279946 XM_015280736 XM_015281938 XM_015282793 XM_015282794 XM_015282845 XM_015284293 XM_015284294 XM_015284303 XM_015284690 XM_015287271
XM_015293116 XM_015293118 XM_015293121 XM_015296083 XM_015298119 XM_015298121 XM_015298122 XM_015298123 XM_015298403 XM_015302131 XM_424482

microRNA: gga-miR-1793
